# CYP11A1

Organism: Homo sapiens
Source: miEAA, miRTarBase mature

microRNAs (21):
- hsa-miR-1262
- hsa-miR-342-5p
- hsa-miR-3677-5p
- hsa-miR-4433b-3p
- hsa-miR-4651
- hsa-miR-4664-5p
- hsa-miR-4701-3p
- hsa-miR-4709-3p
- hsa-miR-608
- hsa-miR-663b
- hsa-miR-6736-5p
- hsa-miR-6737-5p
- hsa-miR-6747-5p
- hsa-miR-6748-5p
- hsa-miR-6756-5p
- hsa-miR-6766-5p
- hsa-miR-6769a-5p
- hsa-miR-6769b-5p
- hsa-miR-6812-5p
- hsa-miR-6819-5p
- hsa-miR-6890-5p
